Organism: Mus musculus
Source: Gene Ontology annotations
Aspect: biological process
Evidence codes: IMP mutant phenotype

Genes annotated directly (2):
- Emg1 (EMG1 N1-specific pseudouridine methyltransferase): acts upstream of or within, IMP PMID:20858271
- Polr1b (polymerase (RNA) I polypeptide B): acts upstream of or within, IMP PMID:18023416

GO term: nucleologenesis
A cellular process that results in the biosynthesis of constituent macromolecules, assembly, and arrangement of constituent parts of a nucleolus, a small, dense body one or more of which are present in the nucleus of eukaryotic cells.
Identifier: GO:0017126
Synonyms: nucleolus biogenesis
Parent terms: is a nucleolus organization; is a cellular component biogenesis
